Organism: Homo sapiens
Source: PTMsigDB
Category: disease-associated sites curated by PhosphoSitePlus

Proteins with sites that go down (7):
- AKT1 (AKT serine/threonine kinase 1): T308 down; PMID 17272402
- CRYAA (crystallin alpha A): T148 down; PMID 29467334
- GLO1 (glyoxalase I): Y136 down; PMID 34838714
- INSR (insulin receptor): Y1149 down; PMID 17272402
- MAPK1 (mitogen-activated protein kinase 1): T185 down; Y187 down; PMID 17272402
- MAPK3 (mitogen-activated protein kinase 3): T202 down; Y204 down; PMID 17272402
- NPHS1 (NPHS1 adhesion molecule, nephrin): Y1217 down; PMID 25404734

Proteins with sites that go both ways (1):
- P68431: K9-m2 down; K9-ac up

Signature: diabetes mellitus
